Organism: Homo sapiens
Source: miEAA, GO Annotations indirect mature

microRNAs (515):
hsa-miR-6832-5p hsa-miR-324-3p hsa-miR-542-3p hsa-miR-5690 hsa-miR-193a-3p hsa-miR-520d-5p hsa-miR-6504-3p hsa-miR-942-5p hsa-miR-660-3p hsa-miR-4639-5p hsa-miR-188-3p hsa-miR-6811-3p hsa-miR-4757-5p hsa-let-7g-5p hsa-miR-106b-5p hsa-miR-6506-5p hsa-miR-6829-3p hsa-miR-371a-3p hsa-miR-190a-3p hsa-miR-410-3p hsa-miR-3945 hsa-miR-4481 hsa-miR-4658 hsa-miR-519b-3p hsa-miR-6801-5p
hsa-miR-130a-5p hsa-miR-670-3p hsa-miR-6512-3p hsa-miR-382-3p hsa-miR-181a-2-3p hsa-miR-1245b-5p hsa-miR-1207-3p hsa-miR-5001-3p hsa-miR-4476 hsa-miR-4638-5p hsa-miR-501-3p hsa-miR-192-5p hsa-miR-30d-3p hsa-miR-548bb-5p hsa-miR-23b-5p hsa-miR-548ah-5p hsa-miR-6778-3p hsa-miR-548a-3p hsa-miR-6858-3p hsa-miR-4673 hsa-miR-214-5p hsa-miR-125a-3p hsa-miR-3606-3p hsa-miR-518a-5p hsa-miR-6766-3p
hsa-miR-193b-5p hsa-miR-6761-5p hsa-miR-20b-5p hsa-miR-33b-3p hsa-miR-1228-3p hsa-miR-30a-3p hsa-miR-371b-3p hsa-miR-619-5p hsa-miR-370-3p hsa-miR-4430 hsa-miR-19b-3p hsa-miR-607 hsa-miR-590-3p hsa-miR-5580-3p hsa-miR-766-3p hsa-miR-4659b-3p hsa-miR-6499-3p hsa-miR-4427 hsa-miR-129-5p hsa-miR-3124-3p hsa-miR-877-3p hsa-miR-26b-3p hsa-miR-6857-3p hsa-miR-27a-3p hsa-miR-4745-5p
hsa-miR-767-5p hsa-miR-4648 hsa-miR-335-5p hsa-miR-6832-3p hsa-miR-6817-3p hsa-miR-4698 hsa-miR-548b-5p hsa-miR-3065-5p hsa-miR-4692 hsa-miR-1236-3p hsa-miR-524-5p hsa-miR-3182 hsa-miR-4786-3p hsa-miR-3671 hsa-miR-376c-3p hsa-miR-548as-5p hsa-miR-16-5p hsa-miR-6736-5p hsa-miR-3681-3p hsa-miR-6856-5p hsa-miR-6080 hsa-miR-10b-5p hsa-miR-409-3p hsa-miR-548j-3p hsa-miR-548ao-3p
hsa-miR-7111-3p hsa-miR-3918 hsa-miR-4727-3p hsa-miR-657 hsa-miR-574-5p hsa-miR-504-3p hsa-miR-6852-5p hsa-miR-106a-5p hsa-miR-30d-5p hsa-miR-3140-3p hsa-miR-2681-5p hsa-miR-2278 hsa-miR-1253 hsa-miR-568 hsa-miR-3127-5p hsa-miR-218-5p hsa-miR-4680-3p hsa-miR-411-5p hsa-miR-580-5p hsa-miR-4686 hsa-miR-3915 hsa-miR-122-5p hsa-miR-6890-3p hsa-miR-2355-5p hsa-miR-3913-5p
hsa-miR-145-5p hsa-miR-378j hsa-miR-4701-3p hsa-miR-142-5p hsa-miR-302e hsa-miR-4782-3p hsa-miR-3134 hsa-miR-1260b hsa-miR-621 hsa-miR-1224-3p hsa-miR-6814-5p hsa-miR-4755-3p hsa-miR-93-5p hsa-miR-4537 hsa-miR-4418 hsa-miR-8086 hsa-miR-6867-3p hsa-miR-30a-5p hsa-miR-197-3p hsa-miR-548y hsa-miR-4645-5p hsa-miR-8052 hsa-miR-548ay-5p hsa-miR-130a-3p hsa-miR-7162-5p
hsa-miR-1296-3p hsa-miR-124-3p hsa-miR-548c-3p hsa-miR-548ad-5p hsa-miR-483-5p hsa-miR-6727-3p hsa-miR-128-3p hsa-let-7f-5p hsa-miR-30b-5p hsa-miR-23b-3p hsa-miR-578 hsa-miR-4516 hsa-miR-4295 hsa-miR-4762-5p hsa-miR-23a-3p hsa-miR-548aj-3p hsa-miR-107 hsa-miR-7159-5p hsa-miR-153-5p hsa-miR-4772-3p hsa-miR-874-3p hsa-miR-6758-5p hsa-miR-5003-3p hsa-miR-3122 hsa-miR-509-3-5p
hsa-miR-1285-3p hsa-miR-372-5p hsa-miR-4722-3p hsa-miR-520a-3p hsa-miR-6831-5p hsa-miR-6777-3p hsa-miR-4279 hsa-miR-193b-3p hsa-miR-593-3p hsa-miR-186-5p hsa-miR-7151-3p hsa-miR-6860 hsa-miR-8054 hsa-miR-216a-3p hsa-miR-3202 hsa-miR-3976 hsa-miR-1913 hsa-miR-4768-3p hsa-miR-6780a-3p hsa-miR-654-3p hsa-miR-301b-3p hsa-miR-513c-3p hsa-miR-4253 hsa-miR-450a-1-3p hsa-let-7e-5p
hsa-miR-4534 hsa-miR-526b-5p hsa-miR-548j-5p hsa-miR-4445-5p hsa-miR-6741-3p hsa-miR-548ar-5p hsa-miR-4778-3p hsa-miR-511-3p hsa-miR-3927-3p hsa-miR-4693-3p hsa-miR-495-5p hsa-miR-3666 hsa-miR-301a-3p hsa-miR-1238-5p hsa-miR-1976 hsa-miR-4797-5p hsa-miR-513c-5p hsa-miR-302a-3p hsa-miR-3190-5p hsa-miR-4764-5p hsa-miR-3158-3p hsa-let-7c-5p hsa-miR-138-2-3p hsa-miR-1303 hsa-miR-6833-3p
hsa-miR-3199 hsa-miR-548az-3p hsa-miR-4287 hsa-miR-3622b-5p hsa-miR-1199-5p hsa-miR-629-3p hsa-miR-4768-5p hsa-miR-5009-3p hsa-miR-378a-3p hsa-miR-527 hsa-miR-3922-5p hsa-miR-7977 hsa-miR-1277-5p hsa-miR-548ba hsa-miR-4668-5p hsa-miR-605-5p hsa-miR-520b-3p hsa-miR-6895-3p hsa-miR-548ae-3p hsa-miR-6742-3p hsa-miR-4747-5p hsa-miR-372-3p hsa-miR-3156-3p hsa-miR-6744-3p hsa-miR-9-5p
hsa-miR-130b-3p hsa-miR-6876-5p hsa-miR-449c-3p hsa-miR-7113-3p hsa-miR-3609 hsa-miR-6751-3p hsa-miR-4469 hsa-miR-4294 hsa-miR-552-3p hsa-let-7i-5p hsa-miR-103a-3p hsa-miR-6791-3p hsa-miR-6513-5p hsa-miR-98-5p hsa-miR-4758-5p hsa-miR-5582-3p hsa-miR-5698 hsa-miR-4474-3p hsa-miR-3667-5p hsa-miR-3613-3p hsa-miR-1972 hsa-miR-5591-3p hsa-miR-4671-3p hsa-miR-939-3p hsa-miR-4633-5p
hsa-miR-548ak hsa-miR-6818-3p hsa-miR-23a-5p hsa-miR-532-3p hsa-miR-519d-3p hsa-miR-4446-5p hsa-miR-30e-5p hsa-miR-7110-3p hsa-miR-612 hsa-miR-6845-3p hsa-miR-514a-5p hsa-miR-660-5p hsa-miR-508-5p hsa-miR-4530 hsa-miR-4773 hsa-miR-548ai hsa-miR-185-5p hsa-miR-548d-5p hsa-miR-548e-3p hsa-miR-7153-3p hsa-miR-365a-5p hsa-miR-512-3p hsa-miR-516a-3p hsa-miR-6514-5p hsa-miR-4796-3p
hsa-miR-3927-5p hsa-miR-6865-3p hsa-miR-6836-3p hsa-miR-6881-3p hsa-miR-3652 hsa-miR-502-3p hsa-miR-922 hsa-miR-221-3p hsa-miR-559 hsa-miR-130b-5p hsa-miR-195-5p hsa-miR-4439 hsa-miR-6790-5p hsa-miR-6812-3p hsa-miR-532-5p hsa-miR-383-3p hsa-miR-4489 hsa-miR-374a-5p hsa-miR-5693 hsa-miR-4695-3p hsa-miR-4690-5p hsa-miR-4659a-3p hsa-miR-219a-5p hsa-miR-5582-5p hsa-miR-3665
hsa-miR-4533 hsa-miR-4707-3p hsa-miR-4283 hsa-miR-3198 hsa-miR-4753-3p hsa-miR-548ae-5p hsa-miR-548aq-3p hsa-miR-3163 hsa-miR-516b-3p hsa-miR-4663 hsa-miR-627-3p hsa-miR-766-5p hsa-miR-548ah-3p hsa-miR-6770-5p hsa-miR-635 hsa-miR-646 hsa-miR-4650-3p hsa-miR-6839-5p hsa-miR-6762-3p hsa-miR-15b-5p hsa-miR-27b-3p hsa-miR-6849-3p hsa-miR-515-3p hsa-miR-431-5p hsa-miR-6720-5p
hsa-miR-6515-3p hsa-miR-6509-3p hsa-miR-1307-3p hsa-miR-616-5p hsa-miR-215-5p hsa-miR-575 hsa-miR-1289 hsa-miR-665 hsa-miR-548w hsa-miR-143-5p hsa-miR-23c hsa-miR-505-3p hsa-miR-6732-5p hsa-miR-548aq-5p hsa-miR-4435 hsa-miR-4269 hsa-miR-4500 hsa-miR-5011-5p hsa-miR-30e-3p hsa-miR-4732-3p hsa-miR-4714-3p hsa-miR-1265 hsa-miR-323a-3p hsa-miR-509-5p hsa-miR-4685-3p
hsa-miR-498-5p hsa-miR-4722-5p hsa-miR-539-5p hsa-miR-6862-5p hsa-miR-6801-3p hsa-miR-4713-5p hsa-miR-371b-5p hsa-miR-122-3p hsa-miR-5703 hsa-miR-548f-3p hsa-miR-548h-5p hsa-miR-1205 hsa-miR-4480 hsa-miR-548ab hsa-miR-615-3p hsa-miR-4743-5p hsa-miR-185-3p hsa-miR-30c-5p hsa-miR-519a-3p hsa-miR-6774-5p hsa-miR-548a-5p hsa-miR-520d-3p hsa-miR-548ag hsa-miR-4735-5p hsa-miR-5010-3p
hsa-miR-2467-3p hsa-let-7a-5p hsa-miR-887-5p hsa-miR-223-5p hsa-miR-222-3p hsa-miR-373-3p hsa-miR-1343-3p hsa-miR-548x-3p hsa-miR-3135b hsa-miR-548k hsa-miR-548i hsa-miR-4662a-5p hsa-miR-4738-3p hsa-miR-3142 hsa-miR-149-5p hsa-miR-6079 hsa-miR-371a-5p hsa-miR-548av-5p hsa-miR-4513 hsa-miR-548l hsa-miR-153-3p hsa-miR-5187-3p hsa-miR-6514-3p hsa-miR-421 hsa-miR-548am-5p
hsa-miR-4775 hsa-let-7b-5p hsa-miR-1203 hsa-miR-148b-3p hsa-miR-454-5p hsa-miR-6873-3p hsa-miR-592 hsa-miR-4740-3p hsa-miR-5590-3p hsa-miR-484 hsa-miR-513a-3p hsa-miR-6855-3p hsa-miR-526b-3p hsa-miR-17-5p hsa-miR-34b-3p hsa-miR-2681-3p hsa-miR-4676-5p hsa-miR-570-5p hsa-miR-331-3p hsa-miR-4436b-5p hsa-miR-4309 hsa-miR-3065-3p hsa-miR-7703 hsa-miR-3136-5p hsa-miR-6878-3p
hsa-miR-4284 hsa-miR-514b-5p hsa-miR-548c-5p hsa-miR-520c-3p hsa-miR-519c-3p hsa-miR-6747-3p hsa-miR-4793-3p hsa-miR-19a-3p hsa-miR-5571-5p hsa-miR-454-3p hsa-let-7d-5p hsa-miR-548av-3p hsa-miR-302b-3p hsa-miR-4306 hsa-miR-1238-3p hsa-miR-6715b-5p hsa-miR-4434 hsa-miR-4639-3p hsa-miR-6810-3p hsa-miR-3928-3p hsa-miR-548ar-3p hsa-miR-4438 hsa-miR-6783-3p hsa-miR-3149 hsa-miR-6776-5p
hsa-miR-373-5p hsa-miR-6165 hsa-miR-519e-3p hsa-miR-8082 hsa-miR-6867-5p hsa-miR-302d-3p hsa-miR-4644 hsa-miR-6787-3p hsa-miR-6807-5p hsa-miR-4742-5p hsa-miR-150-5p hsa-miR-20a-5p hsa-miR-24-3p hsa-miR-508-3p hsa-miR-20a-3p hsa-miR-302c-3p hsa-miR-18b-3p hsa-miR-29c-3p hsa-miR-3157-3p hsa-miR-139-5p hsa-miR-520e-3p hsa-miR-4433a-3p hsa-miR-1260a hsa-miR-5196-5p hsa-miR-4632-3p
hsa-miR-4514 hsa-miR-7850-5p hsa-miR-3187-5p hsa-miR-548ap-5p hsa-miR-365b-5p hsa-miR-3692-3p hsa-miR-548o-5p hsa-miR-510-3p hsa-miR-4711-3p hsa-miR-5189-5p hsa-miR-1262 hsa-miR-548au-5p hsa-miR-548am-3p hsa-miR-4458 hsa-miR-191-3p

microRNA set: cell communication (GO:0007154)
